# Lymphedema and cerebral arteriovenous anomaly

Organism: Homo sapiens
Source: Enrichr library Rare Diseases AutoRIF ARCHS4 Predictions
Set type: genes associated with a disease
Resource: https://amp.pharm.mssm.edu/geneshot/

Genes (200):
SZT2, LIMS2, CYP46A1, PAPPA, ARHGAP29, RP11-483G21.3, CALHM5, ANKEF1, CPN2, DYNLT3, EPAS1, SMTN, CDH11, AC093642.5, CENPI, DNAJB4, MYL9, ARSJ, SEMA5A, CTXND1, COL6A4P2, LDHAL6CP, DOCK6, DSTN, APLN,
RP11-749H20.3, SUGT1P3, MMRN2, FOXL1, ABI3BP, GJA4, AFAP1, PXDN, PDGFRB, CCDC3, RP11-793H13.12, TMEM263, COG6, ITGB1, ADAM32, DCLK3, FERMT2, COL4A2, PALLD, MYOF, RP11-91P24.1, VWF, CAV1, UACA, RP11-586E1.1,
UNC5B, ESAM, TGFB1I1, RHOJ, WFDC11, MEDAG, POSTN, ARHGEF17, SNTB2, CDC42BPA, ATL3, LOXL2, PDGFB, RBMS3, STARD13, CALU, CDH5, FAM114A1, COL5A1, CALD1, PRR11, AC013470.8, RAPH1, FBXO15, FLT4,
LAMB2, PTPRB, HSPG2, PEAR1, PPFIBP1, CAVIN1, ASB4, FSTL1, HEYL, FBN1, TNS2, PPP1CB, HSPA12B, PTPN14, LAMC1, ENG, TRAPPC3L, PARVA, EFNB2, RP11-552O4.2, FN1, ADGRL4, RSPRY1, EHD2, WWTR1,
CCN2, CDC42BPG, IGFBP7, CD59, IQCF3, SEPTIN11, BGN, GPR4, ADAMTS2, ACVRL1, ECSCR, RP11-142C4.5, SASH1, SEC22B, NOTCH4, PHTF1, LTBP2, TSC22D2, PCDH12, RP11-123C5.5, JCAD, ZNF469, NCKAP1, FBLIM1, FKBP9,
GPX8, ADAM12, CEP192, ANAPC10, RP11-574M7.1, FAM9A, SERPINH1, PALM2AKAP2, RPS4XP5, FCRL4, HHIP, RP11-81A22.5, RASIP1, CDK13, ADAMTSL1, SH3PXD2B, CLIC4, APBB2, CRIM1, BMP1, VGLL3, TIE1, PFKFB2, HTRA1, ITGA11,
MCAM, RP11-504P24.3, AC092066.6, GNG12, BCL6B, FNDC3B, RP3-455J7.3, IKBIP, RP11-64D22.1, ATXN2, LAMA4, IFNL1, CDK2AP1, CSNK1A1, TAGLN, LTBP1, P4HA2, ADAM9, CPM, SLC25A43, ARHGEF15, CHST3, RP11-87C12.2, PLXND1, DDR2,
ACTN1, ROBO4, HERC2P4, CPNE3, DLC1, LRRC32, RP1-190J20.2, CDH13, SPMIP3, COL4A1, CDC37L1, SPARC, LRIG3, NTN4, TET2, LINC00933, NUDT9, RRAS, RNASEL, BMPR2, ITPRIPL2, OR11A1, RP11-34P1.4, INTS4P1, REEP3
